microRNA set: SRGN
Species: Homo sapiens
Database: miEAA, NPInter mature

microRNAs (82):
- hsa-miR-152-3p
- hsa-miR-376a-5p
- hsa-miR-31-3p
- hsa-miR-150-3p
- hsa-miR-518e-3p
- hsa-miR-518d-3p
- hsa-miR-556-3p
- hsa-miR-19b-1-5p
- hsa-miR-1200
- hsa-miR-3180-3p
- hsa-miR-145-3p
- hsa-miR-3163
- hsa-miR-324-3p
- hsa-miR-877-3p
- hsa-miR-433-3p
- hsa-miR-1226-3p
- hsa-miR-18a-3p
- hsa-miR-18b-5p
- hsa-miR-661
- hsa-miR-520g-3p
- hsa-miR-342-3p
- hsa-miR-6835-3p
- hsa-miR-520h
- hsa-miR-767-3p
- hsa-miR-20a-3p
- hsa-miR-526a-5p
- hsa-miR-517-5p
- hsa-miR-27b-3p
- hsa-miR-33a-3p
- hsa-miR-519c-3p
- hsa-miR-606
- hsa-miR-362-5p
- hsa-miR-4262
- hsa-miR-1255b-5p
- hsa-miR-148a-3p
- hsa-miR-217-5p
- hsa-miR-33b-3p
- hsa-miR-340-3p
- hsa-miR-519b-3p
- hsa-miR-518f-3p
- hsa-miR-629-3p
- hsa-miR-4317
- hsa-miR-3116
- hsa-miR-519a-3p
- hsa-miR-18b-3p
- hsa-miR-523-3p
- hsa-miR-549a-3p
- hsa-miR-924
- hsa-miR-15b-3p
- hsa-miR-4279
- hsa-miR-23b-3p
- hsa-miR-200c-3p
- hsa-miR-4282
- hsa-miR-500b-5p
- hsa-miR-627-5p
- hsa-miR-1231
- hsa-miR-130a-3p
- hsa-miR-562
- hsa-miR-3119
- hsa-miR-544a
- hsa-miR-1184
- hsa-miR-23a-3p
- hsa-miR-28-3p
- hsa-miR-591
- hsa-miR-497-3p
- hsa-miR-221-3p
- hsa-miR-2278
- hsa-miR-491-3p
- hsa-miR-4269
- hsa-miR-410-3p
- hsa-miR-186-3p
- hsa-miR-576-3p
- hsa-miR-3146
- hsa-miR-550a-3p
- hsa-miR-520c-3p
- hsa-miR-142-3p
- hsa-miR-335-3p
- hsa-miR-522-3p
- hsa-miR-4735-5p
- hsa-miR-181b-3p
- hsa-miR-1255a
- hsa-miR-3140-3p
